# U6 snRNA 3'-end processing

Organism: Caenorhabditis elegans
Source: Gene Ontology annotations
Aspect: biological process
Evidence codes: IDA direct assay

Any process involved in forming the mature 3' end of a U6 snRNA molecule.

Genes annotated directly (1):
- usip-1 (U6 snRNA-specific terminal uridylyltransferase): involved in, IDA PMID:25753661

Identifier: GO:0034477
Synonyms: U6 snRNA 3' end processing
Parent terms: is a snRNA 3'-end processing
